Organism: Schizosaccharomyces pombe
Source: Gene Ontology annotations
Aspect: biological process
Evidence codes: IEA electronic annotation; ISO sequence orthology

Genes annotated directly (3):
- ime4: involved in, ISO
- mde7 (RNA-binding protein Mde7): involved in, ISO PMID:37548402
- scw1 (RNA-binding protein Scw1): involved in, ISO PMID:37548402

Genes annotated directly: involved in, IEA (13):
cob1-I1 cwf7 dbr1 gpl1 ire1 lsm2 mpe1 prp2 rsd1 ssu72 tho2 tho7 ubp10

Further genes annotated to more specific terms (183):
aar2, atp25, bis1, bpb1, brr2, cay1, cbc2, cdc28, cdc5, ceg1, cft1, cft2, cip1, cip2, cox24, ctf1, cwf10, cwf11, cwf12, cwf14, cwf15, cwf16, cwf18, cwf19, cwf2,
cwf20, cwf21, cwf22, cwf23, cwf24, cwf25, cwf26, cwf28, cwf29, cwf3, cwf4, cwf5, cxr1, cyp1, cyp7, cyp8, dbp2, dim1, dis2, dre4, dsk1, fal1, frg1, gem6, gem7,
gem8, gih35, hub1, ini1, ipa1, iss1, lea1, lin1, lsc1, lsg1, lsk1, lsm3, lsm4, lsm5, lsm6, lsm7, lsm8, luc7, mnh1, msi2, msl1, mss116, mtl16, mug161, mug174,
ntr1, ntr2, pcf11, pcm1, pct1, pfs2, pin1, pla1, ppn1, ppr7, prp1, prp10, prp11, prp12, prp16, prp17, prp18, prp19, prp22, prp24, prp28, prp3, prp31, prp38, prp39,
prp4, prp40, prp43, prp45, prp5, pta1, pwi1, rbm10, rbm17, rbm8, rhn1, rna14, rna15, rna4, rns1, rpb1, rpm1, rpm2, rtf2, saf1, saf2, saf3, saf4, saf5, sap10,
sap114, sap14, sap145, sap18, sap49, sap61, sap62, sde2, seb1, sgt1, slu7, smb1, smd1, smd2, smd3, sme1, smf1, smg1, smn1, snp27, snu13, snu23, snu66, spf30, spf31,
spf38, SPOM_SPAC1952.06C, SPOM_SPAC222.18, SPOM_SPAC22E12.02, SPOM_SPAC22H10.05C, SPOM_SPAC25G10.01, SPOM_SPAC30D11.14C, SPOM_SPBC11C11.01, SPOM_SPBC428.12C, SPOM_SPBP4H10.16C, spp42, srp1, swd22, syf2, tcg1, tls1, uaf2, uap2, uap56, usp101, usp102, usp103, usp107, usp108, usp109,
wbp4, wdr83, whi2, xap5, yip11, yip12, ysh1, yth1

GO term: mRNA processing
Any process involved in the conversion of a primary mRNA transcript into one or more mature mRNA(s) prior to translation into polypeptide.
Identifier: GO:0006397
Parent terms: is a RNA processing; is a mRNA metabolic process
Child terms with annotated genes: mRNA splicing, via spliceosome (156); 7-methylguanosine mRNA capping (4); mRNA 3'-end processing (28); mitochondrial mRNA processing (7)
